# cysteine-S-conjugate beta-lyase activity

Organism: Macaca mulatta
Source: Gene Ontology annotations
Aspect: molecular function
Evidence codes: IEA electronic annotation

Catalysis of the reaction: S-substituted L-cysteine + H2O = a thiol + NH4+ + pyruvate.

Genes annotated directly (3):
- KYAT3 (kynurenine aminotransferase 3): enables, IEA
- LOC717142: enables, IEA
- KYAT1 (kynurenine aminotransferase 1): enables, IEA

Identifier: GO:0047804
Synonyms: cysteine-S-conjugate b-lyase activity
Parent terms: is a carbon-sulfur lyase activity
